microRNA set: phenol-containing compound metabolic process
Species: Mus musculus
Database: miEAA, miRPathDB GO Biological process mature

microRNAs (12):
mmu-miR-135a-5p, mmu-miR-135b-5p, mmu-miR-23a-3p, mmu-miR-23b-3p, mmu-miR-3062-5p, mmu-miR-34c-5p, mmu-miR-449a-5p, mmu-miR-449b, mmu-miR-449c-5p, mmu-miR-511-5p, mmu-miR-532-5p, mmu-miR-582-5p
